# Hrd1p ubiquitin ligase ERAD-L complex

Organism: Bos taurus
Source: Gene Ontology annotations
Aspect: cellular component
Evidence codes: IEA electronic annotation

A multiprotein complex that recognizes and ubiquitinates proteins with misfolded luminal domains during ER-associated protein degradation (ERAD). In S. cerevisiae, this complex contains the ubiquitin ligase Hrd1p.

Genes annotated directly (2):
- SEL1L (SEL1L adaptor subunit of ERAD E3 ubiquitin ligase): part of, IEA
- SYVN1 (synoviolin 1): part of, IEA

Identifier: GO:0000839
Parent terms: is a Hrd1p ubiquitin ligase complex
